response to xenobiotic stimulus
Danio rerio, Gene Ontology annotations

Any process that results in a change in state or activity of a cell or an organism (in terms of movement, secretion, enzyme production, gene expression, etc.) as a result of a stimulus from a xenobiotic, a compound foreign to the organism exposed to it. It may be synthesized by another organism (like ampicilin) or it can be a synthetic chemical.

Identifier: GO:0009410
Parent terms: is a response to chemical
Child terms with annotated genes: cellular response to xenobiotic stimulus (41)
Aspect: biological process
Evidence codes: IBA biological aspect of ancestor; IDA direct assay; IEA electronic annotation; IGI genetic interaction; IPI physical interaction

Genes annotated directly (10):
- htr2aa (5-hydroxytryptamine receptor 2Aa): involved in, IBA
- foxq1a (forkhead box Q1a): acts upstream of or within, IDA PMID:20055451
- cyp19a1a (cytochrome P450 family 19 subfamily A member 1a): acts upstream of or within, IDA PMID:19095286
- sod1 (superoxide dismutase 1, soluble): acts upstream of or within, IDA PMID:18973944
- ahr1a (aryl hydrocarbon receptor 1a): acts upstream of or within, IGI with cyp1a, ZFIN:ZDB-MRPHLNO-050604-1 PMID:16330359 | involved in, IEA
- esr1 (estrogen receptor 1): acts upstream of or within, IDA PMID:18416537; IDA PMID:19095286
- cyp3a65 (cytochrome P450, family 3, subfamily A, polypeptide 65): acts upstream of or within, IDA PMID:15922010
- cyp19a1b (cytochrome P450 family 19 subfamily A member 1b): acts upstream of or within, IDA PMID:19095286
- arnt (aryl hydrocarbon receptor nuclear translocator): acts upstream of or within, IPI with UniProtKB:Q64FF8, ahr2 PMID:16306231
- vtg1 (vitellogenin 1): acts upstream of or within, IDA PMID:19095286

Further genes annotated to more specific terms (40):
cpb1, cyp2u1, sult1st9, cyp2k18, nt5c2l1, apobb.1, nqo1, cyp2k16, sult1st4, ptgs1, cyp2x7, cyp2k6, im:7150988, ca2, cyp2aa8, keap1a, smpd2a, tiparp, eef2b, sult3st2, cyp2aa6, sult3st1, hmox1a, sort1b, sult3st5,
hapstr1b, sult1st3, cyp2k21, grhl3, cyp2aa12, cyp2r1, cyp2k20, keap1b, tcnbb, hipk3a, glipr2, sult1st7, sult1st2, cyp2j20, atp6v0a1b
